Transcription factor: Cnot3 (CCR4-NOT transcription complex, subunit 3)
Species: Mus musculus
Database: TFLink, small-scale evidence

Targets (2):
- Myc (Myc proto-oncogene, bHLH transcription factor): inferred by curator [TRRUST]; PMID 29087512, 19339689
- Zfx (zinc finger protein X-linked): inferred by curator [TRRUST]; PMID 29087512, 19339689
